Erosion Of Cornea
Homo sapiens, Enrichr library GeDiPNet 2023

Set type: genes associated with a disease
Resource: http://gedipnet.bicnirrh.res.in/

Genes (14):
- FOXC2 (forkhead box C2)
- GJB2 (gap junction protein beta 2)
- CHST6 (carbohydrate sulfotransferase 6)
- CTNS (cystinosin, lysosomal cystine transporter)
- FGFR2 (fibroblast growth factor receptor 2)
- MBTPS2 (membrane bound transcription factor peptidase, site 2)
- FGF10 (fibroblast growth factor 10)
- UROS (uroporphyrinogen III synthase)
- NTRK1 (neurotrophic receptor tyrosine kinase 1)
- TGFBI (transforming growth factor beta induced)
- GATA1 (GATA binding protein 1)
- MPV17 (mitochondrial inner membrane protein MPV17)
- FGFR3 (fibroblast growth factor receptor 3)
- ELP1 (elongator acetyltransferase complex subunit 1)
